Organism: Danio rerio
Source: Gene Ontology annotations
Aspect: biological process
Evidence codes: IBA biological aspect of ancestor; IEA electronic annotation; IMP mutant phenotype

Genes annotated directly (1):
- ubiad1 (UbiA prenyltransferase domain containing 1): involved in, IMP PMID:23533172; IBA; IEA

GO term: menaquinone biosynthetic process
The chemical reactions and pathways resulting in the formation of any of the menaquinones. Structurally, menaquinones consist of a methylated naphthoquinone ring structure and side chains composed of a variable number of unsaturated isoprenoid residues. Menaquinones that have vitamin K activity and are known as vitamin K2.
Identifier: GO:0009234
Synonyms: menaquinone anabolism; menaquinone biosynthesis; menaquinone formation; menaquinone synthesis; menatetrenone biosynthesis; menatetrenone biosynthetic process
Parent terms: is a menaquinone metabolic process; is a ketone biosynthetic process
